# notochord cell development (GO:0060035)

Organism: Danio rerio
Source: FishEnrichr library GO Biological Process 2018
Set type: genes annotated to a Gene Ontology biological process

Genes (11):
atp6v1f, lama1, ngs, vps18, vps11, cav3, atp6v1e1b, atp6v0ca, mib1, rab32a, cav1
